microRNA set: CUGGAGG
Species: Mus musculus
Database: miEAA, miRBase Seed family mature

microRNAs (2):
mmu-miR-3475-3p, mmu-miR-6972-5p
